# amyloid-beta formation

Organism: Homo sapiens
Source: miEAA, miRPathDB GO Biological process mature

microRNAs (6):
- hsa-miR-148a-3p
- hsa-miR-490-5p
- hsa-miR-135a-5p
- hsa-miR-144-5p
- hsa-miR-138-5p
- hsa-miR-199a-3p
